Transcription factor: TP73 (tumor protein p73)
Species: Homo sapiens
Database: ChEA3 tissue library, other lower GI
Content: genes co-expressed with the factor in samples of this tissue

Co-expressed genes (300):
CCDC78, CIMIP1, DCDC2B, CFAP53, PIERCE1, KRT8P28, ROPN1L, CIMAP3, SPMIP6, MORN5, CAPSL, HOATZ, CFAP95, ZMYND10, ANKRD66, CCDC33, CCNO, LRRC23, DNAI2, RP3-454G6.2, TPPP3, CFAP126, NAPSB, CDHR4, CFAP276,
TUBA4B, PLEKHB1, FAM81B, CFAP45, CIMIP2C, SMIM22, SPAG8, RIIAD1, CFAP144, CAPS, CIMIP2B, DLX5, LTO1, CIBAR2, DMKN, CCDC187, OSCP1, TP53AIP1, TEKT1, LRRC46, TMSB10, SDF2L1, DLX6, DNALI1, C11orf97,
MAPK15, DNAAF1, LRRC71, FANK1, NPDC1, DYNLT2B, PFDN6, NUDT17, ENDOG, HOXB7, MSX1, TEKT2, DHRS7B, CCDC60, DYDC2, TUBB4B, AC008074.1, DYNLRB2, NSMCE2, LRRC10B, HROB, SYTL1, CFAP157, UCP2, SLC47A2,
WFDC2, RIBC1, SVIP, CIMAP1B, CCDC34, CROCC2, PLA2G10, SPA17, CD164L2, BAIAP3, MUC1, HID1, RSPH14, PHLDA3, WDR38, HMGN3, PCBD1, TSTD1, PSENEN, PNMT, PLPP2, HSPBP1, MNS1, CETN2, PPP1R42,
RNF8, ERLN, SNTN, RSPH1, NHERF2, CRIP2, CFAP299, FOXJ1, ADAM15, ZC2HC1C, HMGN5, LRTOMT, ARHGAP8, RP11-435I10.4, TMEM190, KIF27, OFD1, MTFP1, SULT2B1, FBXW9, FAM229B, PAXX, DRC10, AC091633.2, CITED4,
ZNF169, RAD9A, SYNE4, CCDC17, STYXL1, GLTP, C21orf58, ZNF474, CFAP210, CFAP77, ID1, EBP, RUVBL2, HOXB6, RP11-578F21.6, CRACR2B, SPATA33, DNAAF4, FOXA2, FHAD1, NOXA1, RIBC2, NUDC, CFAP161, RP11-710M11.1,
LPAR3, RHPN1, DNAJB13, RAB36, COX17, RPL23AP75, COA8, DRC3, DGLUCY, TSNAXIP1, C1orf87, SPOUT1, RABL2B, ARRDC1, PIAS3, ELAVL1, MVK, RP11-467J12.4, GSTA3, SERINC2, SPAG4, STOML3, RP11-57B24.1, CFAP298, PIR,
PLIN5, VMAC, POLR2J, RSPH9, RP11-730A19.5, MARCHF10, KIF9, TEKT4, STXBP2, BORCS8, XPNPEP3, ATP5F1E, PSMG3, IL18BP, AP4M1, CFAP57, GMNN, NDUFC2, MT3, MT-ND3, TCEA3, BICDL2, FLACC1, AKAP14, TMEM141,
EMX2, ATP5IF1, ECI1, ZNHIT2, HMGB3, TMC4, RP11-152F13.13, PKMYT1, RP11-397G5.2, ORMDL2, IFI27, STAG3L3, CIRSR, CFAP74, NWD1, CYB5A, LYPLA2, GIPC1, ARFIP2, CFAP141, HDHD3, CREB3L4, TRAP1, ASRGL1, WDR93,
MGST2, LRRC36, DRC7, OCEL1, CUEDC1, FAM170A, C6orf52, CFAP96, SPEF1, CCDC24, SLC26A4, UBXN11, DHRS13, KLHDC4, ATP5ME, AC245100.1, CIB1, PDE6B, CLK3, CYB561, TIPE1, IFT54, RP11-794P6.2, KIF22, EFCAB12,
RPS6P20, KRTCAP3, SYNGR2, BUD23, IFT27, NDUFA3, CDK2AP2, TREX1, SHARPIN, TTC29, DPY30, NDUFA7, DNAH10, GRAMD2A, PRAME, RSPH3, RP11-717K11.2, GSTA9P, GMPPB, MIF, RP11-383G6.4, CTD-2179L22.1, SRRM1, DNAI1, RNASET2,
WDR54, YDJC, EIF5B, PEBP4, PRR15, ZDHHC12, CCDC170, ANAPC16, SOX7, DPCD, SMPD2, OCIAD2, ANKRD16, DNAAF8, P4HTM, DNAL4, TEN1-CDK3, PPOX, PMS2P1, VWA3A, ABC7-42404400C24.1, MIEN1, ERLEC1, DRC12, CHRNB3
